# harm

Organism: Homo sapiens
Source: Harmonizome dataset GeneRIF Biological Term Annotations
Set type: biological term
Association: gene-biological term associations from literature-supported statements describing functions of genes
Measurement: association by literature curation

Genes (23):
ABLIM1, BDNF, CHRNA4, CYP19A1, CYP2C19, DBH, DKK2, DRD2, DRD3, DRD4, EFHC2, FKBP5, GABRA6, GRIK3, HIF1A, MAOA, MAT2B, NTRK2, OXTR, PPP1R1B, SLC6A4, TPH1, TPH2
